Gene list: Benzo a pyrene metabolism
Species: Homo sapiens
Database: Harmonizome dataset WikiPathways Pathways 2024
Link: https://www.wikipathways.org/pathways/WP696.html
Set type: pathway
Association: protein-pathway associations from curated pathways
Measurement: association by literature curation

Genes (9):
- AKR1C2 (aldo-keto reductase family 1 member C2)
- CYP1B1 (cytochrome P450 family 1 subfamily B member 1)
- EPHX1 (epoxide hydrolase 1)
- AKR1C4 (aldo-keto reductase family 1 member C4)
- CYP1A1 (cytochrome P450 family 1 subfamily A member 1)
- AKR1A1 (aldo-keto reductase family 1 member A1)
- AKR1C3 (aldo-keto reductase family 1 member C3)
- AKR1C1 (aldo-keto reductase family 1 member C1)
- CYP3A4 (cytochrome P450 family 3 subfamily A member 4)
